Set: Inositol transporters
Species: Homo sapiens
Database: Harmonizome dataset Reactome Pathways
Link: http://www.reactome.org/PathwayBrowser/#/R-HSA-429593
Set type: pathway
Association: protein-pathway associations from curated pathways
Measurement: association by literature curation

Genes (7):
SLC5A3, SLC5A2, SLC5A4, SLC5A1, SLC2A13, SLC5A9, SLC5A11
